# OBSL1

Organism: Homo sapiens
Source: Harmonizome dataset Pathway Commons Protein-Protein Interactions
Set type: interacting protein
Association: protein-protein associations from low-throughput or high-throughput protein-protein interaction data
Measurement: association by data aggregation

obscurin-like 1. Cytoskeletal adaptor proteins function in linking the internal cytoskeleton of cells to the cell membrane. This gene encodes a cytoskeletal adaptor protein, which is a member of the Unc-89/obscurin family. The protein contains multiple N- and C-terminal immunoglobulin (Ig)-like domains and a central fibronectin type 3 domain. Mutations in this gene cause 3M syndrome type 2. Alternatively spliced transcript variants encoding different isoforms have been found in this gene. [provided by RefSeq, Mar 2010] (NCBI Entrez Gene Database, 23363)

Genes (436):
AASDHPPT, ACAD11, ADRA1B, AGA, AGO1, AGO2, AGO3, AHSG, ALB, ALYREF, AMPD3, ANP32A, ANP32B, AP1M1, AP4E1, APBA3, APOA1, APOA2, APOA4, APOC1, APOC2, APOC3, APOE, ARF1, ARHGAP12,
ARNT, ATAD3A, ATAD3B, ATG13, ATG3, ATG4B, ATM, BCLAF1, BLM, BRSK2, BYSL, C1QBP, C4A, CABLES1, CACNA1I, CALM1, CAMKK2, CAMTA1, CAPZA1, CAPZB, CCDC8, CCT2, CCT3, CCT6A, CCT6B,
CCT7, CDC37, CDC45, CDCP1, CEP44, CFB, CFD, CFH, CHCHD2, CHKB, CKAP4, CLCA2, CLNS1A, CMAS, CNBP, CNOT1, CRB1, CREB1, CROT, CSNK1D, CSNK2A1, CSNK2A2, CSNK2B, CST3, CUL1,
CUL2, CUL3, CUL7, DAP3, DBN1, DCAF1, DCD, DDA1, DDB1, DDX1, DDX21, DDX3X, DDX5, DERL1, DGKG, DHX57, DICER1, DMD, DUSP9, DYNLL1, EEF1A2, EEF2, EIF3A, EIF3CL, EIF3E,
EIF3F, EIF3H, EIF3I, EIF3M, EIF4B, EIF4EBP3, ERC1, ERH, ESYT2, ETF1, EWSR1, EXOC6, F2, F7, FAF1, FAM151B, FANCI, FBXW8, FGA, FLNA, FLNC, FMR1, FN1, FNTA, FXR2,
GABBR1, GARIN5B, GBF1, GCN1, GFAP, GJC2, GLDC, GLRX3, GPC4, GRAP2, GSN, GTF2I, GTF3C1, GTF3C3, H1-2, H1-3, H2AJ, H2BC15, H2BC21, H4C6, HADHA, HADHB, HBA2, HBS1L, HERC2,
HNRNPA1, HNRNPA2B1, HNRNPAB, HNRNPM, HNRNPU, HP, HPX, HSPA1B, HSPA6, HSPA8, IGDCC4, IGHG1, IGKC, IKBKE, IPO9, IQGAP1, IQGAP2, ITCH, ITGA2, ITGB5, ITIH1, JARID2, KBTBD6, KBTBD7, KCNE4,
KCNMA1, KDM1A, KHDRBS1, KIAA0232, KIF11, KLK3, KRT1, KRT10, KRT13, KRT14, KRT16, KRT5, KRT6A, KRT6B, KRT9, LAT, LDB3, LLGL1, MAMDC2, MAP2K3, MAPK11, MAPK14, MAPK3, MAPKAPK2, MAPKAPK3,
MARCKSL1, MAZ, MIA2, MKNK1, MKNK2, MPDZ, MRPL12, MRPL17, MRPL45, MRPS22, MRPS23, MRPS28, MRPS35, MTA2, MTM1, MYH10, MYL12A, MYL4, MYLK3, NAP1L1, NASP, NCOA3, NEB, NEURL4, NLRC4,
NPHS1, NPM1, NQO2, NRDC, NSMAF, NSUN4, NT5C2, NUP155, OR2T6, OR3A2, OR8D2, PABPC1, PALB2, PALS1, PARD3, PASK, PCDH1, PCED1B, PDCD5, PDE4B, PDZRN4, PEG3, PF4V1, PFDN5, PGGT1B,
PHC3, PI4KB, PLA2G4F, PLAG1, PLK1, POLDIP2, POLR2C, POLR2H, POLRMT, PPBP, PPP1CA, PPP1CB, PPP1CC, PPP2R1B, PPP2R2D, PPP5C, PRKAA1, PRKAA2, PRKAB1, PRKAB2, PRKAG1, PRKAG2, PRKDC, PRPF19, PRPF8,
PRSS3, PRSS3P2, PSMC1, PSMD2, PSMD5, PYCR3, QTRT2, RACK1, RANBP2, RANBP3, RANBP9, RB1CC1, RBFA, RBM26, RESF1, RLF, RPL10, RPL10A, RPL11, RPL14, RPL18, RPL18A, RPL22, RPL23, RPL23A,
RPL24, RPL27, RPL27A, RPL28, RPL29, RPL30, RPL31, RPL32, RPL36, RPL4, RPL6, RPL7, RPL8, RPLP0, RPLP2, RPS11, RPS12, RPS13, RPS14, RPS15A, RPS16, RPS19, RPS2, RPS20, RPS23,
RPS25, RPS27L, RPS3, RPS4X, RPS5, RPS6, RPS6KA4, RPS8, RPS9, RPSA, RRP1B, RTCB, RTRAF, RYR2, S100A8, SACS, SARS2, SART3, SCAF1, SCN5A, SERBP1, SERPING1, SET, SETX, SGO2,
SH3BP5, SKIC3, SKIC8, SKP1, SLA2, SLC1A5, SLC25A13, SLC25A4, SLC9A8, SMAD6, SMARCAL1, SMC1A, SMC3, SMURF2, SNRNP200, SNRNP70, SNRPD1, SNW1, SORBS3, SPAST, SPATA31A7, SSBP3, ST13, SUPT4H1, TBK1,
TBKBP1, TCEAL1, TEFM, THRAP3, TIAM1, TICAM2, TJP1, TJP2, TLN2, TMED1, TMED10, TMED2, TMED7, TMED9, TMEM160, TNRC6B, TOP3A, TP53, TRAPPC11, TRIM11, TRIP13, TSC22D1, TSGA10, TSLIG3A, TSR1,
TTN, TTPAL, TTR, TUBA1A, TUBB, TUBB4B, TWNK, UBA52, UBB, UBC, UBE2O, UBR4, UBR5, ULK2, USP11, USP34, USP7, USP9X, VARS1, VBP1, WDR26, WDR5, WDR6, WWP1, WWP2,
XPOT, XRCC6, YBEY, YBX1, YBX3, YTHDC2, YWHAE, YWHAH, ZNF232, ZNF292, ZRANB2

Link: http://www.ncbi.nlm.nih.gov/gene/23363
